Organism: Homo sapiens
Source: miEAA, miRPathDB GO Biological process mature

microRNAs (2):
hsa-miR-27a-3p hsa-miR-34c-5p

microRNA set: growth plate cartilage development
